viral gene expression
Mus musculus, Gene Ontology annotations

A process by which a viral gene is converted into a mature gene product or products (proteins or RNA). This includes viral transcription, processing to produce a mature RNA product, and viral translation.

Identifier: GO:0019080
Synonyms: viral genome expression
Parent terms: is a viral process
Child terms with annotated genes: viral translation (15); viral protein processing (2); viral transcription (5)
Aspect: biological process
Evidence codes: IMP mutant phenotype

Genes annotated directly (1):
- Drc2 (dynein regulatory complex subunit 2): acts upstream of or within, IMP PMID:35844805

Further genes annotated to more specific terms (22):
Mcts1, Mon1b, Eif3g, Ptbp1, Ssb, Eif2ak4, Gtf2b, Eif3a, Ccnt2, Eif2d, Spcs3, Dhx9, Csde1, Denr, Pcbp2, Eif3d, Usf1, Eif3l, Spcs1, Shfl, Eif3f, Eif3b
